GO term: calcium- and calmodulin-dependent protein kinase complex
Species: Rattus norvegicus
Database: Gene Ontology annotations
Description: An enzyme complex which in eukaryotes is composed of four different chains: alpha, beta, gamma, and delta. The different isoforms assemble into homo- or heteromultimeric holoenzymes composed of 8 to 12 subunits. Catalyzes the phosphorylation of proteins to O-phosphoproteins.
Identifier: GO:0005954
Synonyms: calcium/calmodulin-dependent protein kinase complex; CAMK2
Parent terms: is a intracellular protein-containing complex; is a catalytic complex
Aspect: cellular component
Evidence codes: IEA electronic annotation; ISO sequence orthology; ISS sequence or structural similarity

Genes annotated directly (5):
- Camk1g (calcium/calmodulin-dependent protein kinase IG): part of, IEA; ISO
- Camk2a (calcium/calmodulin-dependent protein kinase II alpha): part of, ISS; ISO
- Camk2b (calcium/calmodulin-dependent protein kinase II beta): part of, ISO
- Camk2d (calcium/calmodulin-dependent protein kinase II delta): part of, ISO
- Camk2g (calcium/calmodulin-dependent protein kinase II gamma): part of, ISO
